# pancreatic acinar cell

Organism: Danio rerio
Source: FishEnrichr library Phenotype GeneRIF Predicted zscore
Set type: genes predicted for the term from their co-expression with genes already linked to it

Genes (72):
egf, sema3d, ascl1b, ascl1a, cd36, met, cdon, col18a1a, cdh2, cdo1, plod1a, foxa2, erbb3a, cav1, smad1, rpl22l1, net1, jupa, myo5b, enc3, naca, sparc, neurog1, pdx1, tm4sf5,
st3gal7, mespbb, gli2a, ajuba, notch3, rpl22, slc2a2, alcama, nr2e1, cemip2, dlx3b, erbb3b, mnx1, mmp14b, fabp1b.1, gamt, cd2ap, ihhb, sox9a, dla, entpd5a, zbtb16a, rps19, shhb, slc26a2,
mgp, fgfr2, nkx6-2, cavin1b, yap1, sec31a, sdc2, hoxd4a, col9a1b, cyp3a65, rpl5a, pitx3, tp63, myo1b, bmp2a, creb3l2, fabp2, serpinh1b, tm4sf4, agr2, ccn2a, abcc6a
